# Thiacloprid

Organism: Homo sapiens
Source: DSigDB
Evidence: PubChem bioassay activity

Targets (1):
- NR1I2 (nuclear receptor subfamily 1 group I member 2): Potency 39.8107 uM
